regulation of cellular pH (GO:0030641)
Mus musculus, miEAA, GO Annotations indirect mature

microRNAs (19):
- mmu-miR-466d-3p
- mmu-miR-466a-3p
- mmu-miR-26a-5p
- mmu-miR-329-3p
- mmu-miR-297b-3p
- mmu-miR-362-3p
- mmu-miR-758-3p
- mmu-miR-467f
- mmu-miR-155-5p
- mmu-miR-669m-3p
- mmu-miR-466n-3p
- mmu-miR-378a-3p
- mmu-miR-340-5p
- mmu-miR-466e-3p
- mmu-miR-181a-5p
- mmu-miR-297a-5p
- mmu-miR-467g
- mmu-miR-15a-5p
- mmu-miR-136-5p
